Organism: Bos taurus
Source: Gene Ontology annotations
Aspect: biological process
Evidence codes: IBA biological aspect of ancestor; IEA electronic annotation; ISS sequence or structural similarity

Genes annotated directly (1):
- C1S (complement C1s): involved in, IEA

Genes annotated directly: involved in, IBA (4):
A0A3Q1LPG0, A0A3Q1M3L6, C1QA, C1QB

Genes annotated directly: involved in, ISS (4):
C3, C5, C4A, C2

GO term: complement activation, classical pathway
Any process involved in the activation of any of the steps of the classical pathway of the complement cascade which allows for the direct killing of microbes, the disposal of immune complexes, and the regulation of other immune processes.
Identifier: GO:0006958
Synonyms: complement cascade, classical pathway
Parent terms: is a complement activation; part of humoral immune response mediated by circulating immunoglobulin
